KDM3B (Homo sapiens): relations recorded in MSigDB transcription factor motif sets

KDM3B has its expression controlled by DDIT3; EBF2; EGR4; ELK1; GCM1; GTF3A; HAND1; LEF1; OR5I1; PAX4; PTF1A; RORA; RXRB; SREBF1; TCF3; TFAP2A; TFAP2C; ZEB1.